PMC7410257 F7
Homo sapiens, Enrichr library PFOCR Pathways 2023

Study: PMC7410257
Set type: genes read from a pathway figure of a published paper
Resource: https://pfocr.wikipathways.org/

Genes (13):
JUN, LCK, SRF, HRAS, JAK3, MTOR, FLT3, FOS, GRB2, TNF, ELF4, EGFR, LAT2
